Organism: Bos taurus
Source: Gene Ontology annotations
Aspect: molecular function
Evidence codes: IBA biological aspect of ancestor

Genes annotated directly (1):
- CYP27C1 (cytochrome P450 family 27 subfamily C member 1): enables, IBA

GO term: all-trans retinal 3,4-desaturase activity
Catalysis of the reaction: all-trans-retinal + 2 H+ + O2 + 2 reduced [adrenodoxin] = all-trans-3,4-didehydro retinal + 2 H2O + 2 oxidized [adrenodoxin].
Identifier: GO:0061897
Parent terms: is a oxidoreductase activity, acting on paired donors, with incorporation or reduction of molecular oxygen
